GO term: steroid dehydrogenase activity, acting on the CH-OH group of donors, NAD or NADP as acceptor
Species: Drosophila melanogaster
Database: Gene Ontology annotations
Description: Catalysis of an oxidation-reduction (redox) reaction in which a CH-OH group acts as a hydrogen or electron donor and reduces NAD+ or NADP, and in which one substrate is a sterol derivative.
Identifier: GO:0033764
Parent terms: is a steroid dehydrogenase activity; is a oxidoreductase activity, acting on the CH-OH group of donors, NAD or NADP as acceptor
Child terms with annotated genes: 3-beta-hydroxysteroid 3-dehydrogenase (NADP+) activity (8); 3-beta-hydroxy-Delta5-steroid dehydrogenase (NAD+) activity (1); estradiol 17-beta-dehydrogenase [NAD(P)+] activity (10); 17-beta-hydroxysteroid dehydrogenase (NAD+) activity (1); 17-beta-hydroxysteroid dehydrogenase (NADP+) activity (8); isoursodeoxycholate 7-beta-dehydrogenase (NAD+) activity (1); ursodeoxycholate 7-beta-dehydrogenase (NAD+) activity (1)
Aspect: molecular function
Evidence codes: IEA electronic annotation; NAS non-traceable author statement

Genes annotated directly (3):
- CG6012 (uncharacterized protein): enables, IEA
- spidey (spidey): enables, IEA
- sro (shroud): enables, NAS PMID:20501590

Further genes annotated to more specific terms (10):
Antdh CG10962 CG3301 CG40485 CG40486 CG7724 CG8757 CG9150 CG9360 scu
